# Parkinsonian Disorders

Organism: Homo sapiens
Source: Harmonizome dataset CTD Gene-Disease Associations
Set type: disease
Association: gene-disease associations by manual literature curation
Measurement: association by literature curation

Genes (311):
GSR SNCA PINK1 PRKN PRKCD PRKRA LRRK2 MAPT DCTN1 ATP1A3 NGF GDNF PRL NOS2 ALDH1A2 DDC ALDH1A1 DRD2 GIT2 SLC18A2 POLG PDYN PARP1 TH DRD1
FOS CAT CASP3 BCL2 DRD3 SLC22A2 CREB1 BAX TNF SOD1 BDNF MAPK1 MAPK3 SLC6A3 MAPK8 AKT1 GFAP MAOB PENK COMT ABCB1 EGR1 NR3C1 RELA CYP3A4
CAMK2A GSK3B JUN CCND1 SOD2 CYP1A2 HMOX1 PPP1R1B CYP2D6 NFE2L2 KCNH2 GRIN1 EIF2AK3 CASP9 DBH FOSB HTR2C STAT3 INS ADORA2A GAD1 DRD4 MAPK9 NFKB1 LEP
APP CASP7 IFNG NOS1 NUPR1 XBP1 GAPDH GDPD3 HSP90AA1 TP53 TXN NQO1 PPARG CRH SREBF1 ADIPOQ IL1B NPY HSPA5 IGF1 MTOR CCL2 DDIT3 MYC PCNA
PTGS2 GSTP1 IL6 UBB CDKN1A IL1A SLC6A4 TGFB1 CASP1 CYP2E1 ASNS ELK1 GRIN2B CTNNB1 NOS3 ACHE ATF4 ERN1 NFKBIA FAS BNIP3 RGS2 HSF1 CYP1A1 CYBB
FNDC4 VEGFA POMC FASN CASP8 GSTM1 LDLR GCLC SLC2A3 TAGLN NTS GRIA1 ENO1 JUNB HMGCR CD36 DEPP1 KCNJ6 GADD45A INHBE MAPK14 CHGA TNFAIP3 RPS6KB1 GLUL
HTR1A AGT CYP2C9 ABCC2 HTR2A PARK7 GPX1 BCL2L1 ADCY5 RTN4 SREBF2 DUSP1 SCD VGF ABCG2 FABP1 CDK4 TAC1 LPL CYP3A5 EN2 NR1I2 HSPD1 SIRT1 LHB
ICAM1 EN1 SLC2A4 HPN MAOA PGK1 GCLM EIF2A CASP12 TXNRD1 RGS8 GAL MPO TRIB3 CYP2C19 MMP9 ADORA1 NR0B2 EIF2B4 TJP1 ALB G6PC1 ATF6 NPPA JUND
DDIT4 UCP2 TFRC ABCC1 AIFM1 IL10 WIPI1 ALDH2 ODC1 CDKN2C UCHL1 CYCS CXCL8 RET ANXA2 ASAH1 GSTA4 HIF1A CEBPA MT1A TIMP1 ACACB CYP1B1 HBB GSTM2
CALCA PPP1R15A HSPA1B BAK1 TTLL10 EPHX1 SLC6A2 SLC22A1 EIF2S1 HSPA8 GPX4 PCK1 ATF3 CYP11A1 BAD G6PD CCNB1 TLR4 HMGCS1 VIM RB1 CDK5 FLCN HIGD1A UGT1A6
RSPRY1 FASLG WEE1 PCDH7 KCNA1 NBN ARC UCP1 ATP6V1C1 TRMT44 GOT2 CROT CAMK4 RNF183 GAD2 CALM1 HSPB1 ABCC4 EEF1A1 NPVF EPO CDC42 GNRH1 IL2 NR4A1
SERPINA3 RAF1 EDN1 ACO2 FTH1 OPA1 PRDX1 KEAP1 GNAI2 SLC22A5 CYP2B6 SNAPC5 ANGPTL4 LYPD6 CDKN1B ITGAM KCNJ3 HEXA GNAI3 GSTA3 CYP24A1 TSHB DIS3 MAP2K1 KLF4
SLC2A1 DRD5 ABCB11 EIF4EBP1 COL1A1 MAG AP1S1 VCAM1 LSS ITPR1 NCF1

Link: http://ctdbase.org/detail.go?type=disease&acc=MESH:D020734
